Organism: Canis lupus familiaris
Source: Gene Ontology annotations
Aspect: molecular function
Evidence codes: IEA electronic annotation; ISS sequence or structural similarity

Genes annotated directly (3):
- TOP1 (DNA topoisomerase I): enables, IEA
- RPS3 (ribosomal protein S3): enables, IEA
- HMGB1 (high mobility group box 1): enables, ISS

GO term: supercoiled DNA binding
Binding to supercoiled DNA. For example, during replication and transcription, template DNA is negatively supercoiled in the receding downstream DNA and positively supercoiled in the approaching downstream DNA.
Identifier: GO:0097100
Parent terms: is a double-stranded DNA binding
